Gene set: Valgus Deformities Of Feet
Species: Homo sapiens
Database: Harmonizome dataset DisGeNET Gene-Disease Associations
Link: https://www.disgenet.org/browser/0/1/0/C1578482
Set type: disease
Association: gene-disease associations curated from genetic association studies
Measurement: genetic association by data aggregation from genome-wide association and other genetic association studies

Genes (26):
FLNC COL6A3 TPM2 LONP1 COL6A2 MYPN PUF60 WDR19 RFT1 TCF4 FKBP14 COL6A1 REEP1 KANSL1 GDF5 ATRX FBN1 TPM3 PTCH1 GLI3 TRIP4 CAPN1 SPAST COL12A1 BSCL2
GARS1
